regulation of skeletal muscle satellite cell proliferation (GO:0014842)
Mus musculus, miEAA, GO Annotations indirect mature

microRNAs (38):
mmu-miR-495-3p mmu-miR-5135 mmu-miR-24-3p mmu-miR-509-5p mmu-miR-129-5p mmu-miR-3082-5p mmu-miR-10a-5p mmu-miR-706 mmu-miR-674-5p mmu-miR-466l-3p mmu-miR-15a-5p mmu-miR-539-5p mmu-miR-362-5p mmu-miR-669m-3p mmu-miR-669f-3p mmu-miR-467g mmu-miR-466e-3p mmu-miR-136-5p mmu-miR-290a-5p mmu-miR-466a-3p mmu-miR-466n-3p mmu-miR-467f mmu-miR-339-5p mmu-miR-323-5p mmu-miR-381-3p
mmu-miR-466q mmu-miR-292a-5p mmu-miR-3097-3p mmu-miR-1192 mmu-miR-717 mmu-miR-544-5p mmu-miR-1895 mmu-miR-297b-3p mmu-miR-758-3p mmu-miR-466d-3p mmu-miR-539-3p mmu-miR-3473d mmu-miR-10b-5p
